GO0060023 soft palate development
Mus musculus, miEAA, miRWalk GO mature

microRNAs (2):
mmu-miR-182-5p, mmu-miR-340-5p
